GO term: positive regulation of membrane hyperpolarization
Species: Mus musculus
Database: Gene Ontology annotations
Description: Any process that activates or increases the frequency, rate or extent of membrane hyperpolarization.
Identifier: GO:1902632
Synonyms: up regulation of membrane hyperpolarization; up-regulation of membrane hyperpolarization; upregulation of membrane hyperpolarization
Parent terms: is a positive regulation of biological process; is a regulation of membrane hyperpolarization
Regulates: positively regulates membrane hyperpolarization
Aspect: biological process
Evidence codes: IEA electronic annotation; ISO sequence orthology

Genes annotated directly (3):
- Fgf12 (fibroblast growth factor 12): involved in, ISO
- Agt (angiotensinogen): involved in, ISO
- Hcn1 (hyperpolarization activated cyclic nucleotide gated potassium channel 1): involved in, ISO; IEA
